regulation of attachment of spindle microtubules to kinetochore
Danio rerio, Gene Ontology annotations

Any process that modulates the frequency, rate or extent of the attachment of spindle microtubules to the kinetochore.

Identifier: GO:0051988
Synonyms: regulation of kinetochore-microtubule attachment
Parent terms: is a regulation of cell cycle process
Regulates: regulates attachment of spindle microtubules to kinetochore
Child terms with annotated genes: positive regulation of attachment of spindle microtubules to kinetochore (2); regulation of attachment of mitotic spindle microtubules to kinetochore (1)
Aspect: biological process
Evidence codes: IEA electronic annotation

Genes annotated directly (1):
- spag5 (sperm associated antigen 5): involved in, IEA

Further genes annotated to more specific terms (2):
- kat2b (lysine acetyltransferase 2B)
- rcc2 (regulator of chromosome condensation 2)
